Organism: Homo sapiens
Source: miEAA, NPInter mature

microRNAs (32):
hsa-miR-19b-2-5p, hsa-miR-23a-3p, hsa-miR-3529-5p, hsa-miR-19a-3p, hsa-miR-448, hsa-miR-567, hsa-miR-885-3p, hsa-miR-532-3p, hsa-miR-136-3p, hsa-miR-587, hsa-miR-2276-3p, hsa-miR-557, hsa-miR-99a-3p, hsa-miR-1205, hsa-miR-524-3p, hsa-miR-200c-3p, hsa-miR-1287-5p, hsa-miR-517b-3p, hsa-miR-1284, hsa-miR-19b-1-5p, hsa-miR-4500, hsa-miR-3166, hsa-miR-507, hsa-miR-29b-2-5p, hsa-miR-3115,
hsa-miR-130a-3p, hsa-miR-512-3p, hsa-miR-99b-3p, hsa-miR-4458, hsa-miR-205-3p, hsa-miR-100-3p, hsa-miR-23b-3p

microRNA set: WDR48
